cell migration involved in kidney development
Mus musculus, Gene Ontology annotations

The orderly movement of a cell from one site to another that will contribute to the progression of the kidney over time, from its formation to the mature organ.

Identifier: GO:0035787
Parent terms: is a cell migration; part of kidney development
Child terms with annotated genes: cell migration involved in metanephros development (1)
Aspect: biological process
Evidence codes: IMP mutant phenotype

Genes annotated directly (1):
- Vangl2 (VANGL planar cell polarity 2): involved in, IMP PMID:20534871

Further genes annotated to more specific terms (1):
- Pdgfrb (platelet derived growth factor receptor, beta polypeptide)
